Phenotype: Dv2 neuroblast
Species: Drosophila melanogaster
Database: FlyBase phenotype annotations (phenotypic class, or the anatomical structure affected)
Description: Neuroblast 2 of the ventral deutocerebrum.
Identifier: FBbt:00005961
Parent terms: is a ventral deutocerebral neuroblast

Genes whose perturbation gives this phenotype (1):
- vnd (ventral nervous system defective): vnd<6> (embryonic stage 11) PMID:17038517; vnd<6> (embryonic stage 9) PMID:17038517
